Organism: Bos taurus
Source: Gene Ontology annotations
Aspect: molecular function
Evidence codes: IBA biological aspect of ancestor; IEA electronic annotation; ISS sequence or structural similarity

Genes annotated directly (3):
- LPAR3: enables, IEA
- LPAR1: enables, IEA; IBA; ISS
- LPAR2: enables, IEA

GO term: lysophosphatidic acid receptor activity
Combining with the phospholipid derivative lysophosphatidic acid, and transmitting the signal across the membrane by activating an associated G-protein.
Identifier: GO:0070915
Synonyms: LPA receptor activity
Parent terms: is a bioactive lipid receptor activity
